embryonic nail plate morphogenesis (GO:0035880)
Homo sapiens, miEAA, GO Annotations indirect mature

microRNAs (22):
hsa-miR-1266-5p, hsa-miR-1294, hsa-miR-211-3p, hsa-miR-4270, hsa-miR-4302, hsa-miR-4316, hsa-miR-4441, hsa-miR-4518, hsa-miR-4519, hsa-miR-4680-5p, hsa-miR-4738-3p, hsa-miR-4746-3p, hsa-miR-4747-5p, hsa-miR-510-5p, hsa-miR-5196-5p, hsa-miR-583, hsa-miR-6081, hsa-miR-6499-3p, hsa-miR-6754-5p, hsa-miR-6804-5p, hsa-miR-7854-3p, hsa-miR-9500
